# ZBTB49 (zinc finger and BTB domain containing 49)

Organism: Homo sapiens
Source: ChEA3 tissue library, other lower GI
Content: genes co-expressed with the factor in samples of this tissue

Co-expressed genes (300):
KB-1562D12.3, ZSCAN12P1, NUP210L, RP11-163E9.1, DNAJC19P5, CTC-444N24.9, LDHAP2, RP13-1056D16.2, MRPL50P2, DDX11L1, HMGB3P4, CDH26, PLCD4, RLN1, NDEL1, FERP1, GS1-44D20.1, C2orf42, MTND2P40, MGAT4D, TSSK4, RP11-81A1.3, OR8G3, RP1-69E11.3, RP11-79E3.1,
RP5-1053E7.3, UBAP1L, BX842568.2, OR1N1, RP11-302F12.4, RP1-69B13.2, FAM53A, PCNAP3, RP11-65B23.3, RP11-158D2.1, GPR6, PCDHB3, PKMP4, ACP7, CLLU1-AS1, CTC-490E21.12, EIF5A2, PEX12, RP1-209B5.2, CTC-563A5.4, GJC3, AP002381.2, SRR, RP11-359M6.2, HMGB1P14,
TMEM39A, RP11-355O1.7, AKNAD1, BEND6, RNF175, PMCHL1, RP11-325E14.5, TUBB8B, PBX2P1, LY6G6C, ELMOD1, SIM2, RPS14P4, DCLRE1B, TCEAL7, ART1, PXK, CTD-2262B20.1, TCP11L1, PSMD5, SLC60A2P1, ACTR5, NAE1, RPL21P18, NUDT11,
PAPOLG, RP11-621K7.1, SNCB, NT5C3AP1, EIF3LP3, ORC5, WASH4P, HMGN1P8, RP11-511H9.3, TP53TG5, AZGP1P2, CRISP1, COX6A1P2, CTD-2651B20.2, RHOXF1, PRRG1, CTAGE7P, SIMC1, NFE2L2, RP11-436J20.1, BDP1P, RP11-651P23.2, TAF9B, WASF1, OR7E104P,
DR1, ZNF227, AK5, UBE2NP1, HOXD3, ZNF606, CSRNP2, MSANTD3, ACTG1P24, C5orf22, MTCL3, ZBTB14, IPO7P1, ZNF621, PATE4, RP11-452K12.6, OR1J2, LSMEM1, ANKDD1A, HMGN2P8, ZNF214, RPL7P16, RPS15AP11, MTND4P13, EPX,
ZNF285, OR10H1, TMEM218, FDXACB1, CTD-2501B8.1, RP11-284B18.3, MAP4K5, TBCE, UTP25, NPM1P29, ZNF812P, CYP4F32P, AC007325.3, AC023491.1, R3HCC1L, MMGT1, PCDHB16, RPRD2, SMARCE1P5, NUDT13, GTF2H1, RBPJ, ABI2, S1PR3, DPY19L1P1,
BTF3L4, KIFBP, AC068137.13, RWDD4, ZNF542P, SCN2A, RP11-635N19.2, ZNF767P, ARMC1, LRRIQ4, RP4-756H11.5, ZNF627, FOXJ2, TADA1, CEP20, VAMP4, CIAPIN1P, ZNF41, ZNF501, OSBPL9, TICAM2, DNAJC16, PPP2R3A, GLRA2, CTD-2207O23.12,
RGL4, ZBTB2, ZSCAN12, SYNGR4, SPART, GOLGA6L22, EIF4A1P13, RP11-241F15.1, TUBE1, MGARP, TLL2, SLC17A7, SPIRE1, LDAH, ZNF594, ELL2P1, ARHGEF3, NIPAL2, RP11-889L3.4, PRTFDC1, ANKRD61, GRIK1, LACTB, NLGN1, TGFB2,
GOLGA7, VMA21, CENPCP1, CTD-2010I16.1, DUSP11, CTA-253N17.1, POFUT3, POLR2M, SENP1, RALGAPB, EFCAB7, TEAD1, AL049794.1, VEGFC, NLN, CTA-246H3.11, C21orf140, ZNF449, KLHL7, FASTKD5, ZKSCAN8, RP4-657E11.10, FCF1P2, WDR75, ACTG1P19,
PSTK, TAF5, MIA, OSGEPL1, RP11-1060J15.5, ZNF350, ZNF492, MFF, RPL7P7, CCDC126, TJP1, SAMD14, CDADC1, BRD10, THEM5, EFHD1, FAM43B, WDCP, RSPO1, RPL37P23, ELP4, ARMC10P1, RP11-266L9.1, WDR5B, AZI2,
RAB2B, PLEKHA8, FHP1, ZNF182, GPLD1, RP3-323K23.3, RFTN2, RP11-835E18.4, NPB, CRYZP1, PMS2P5, TP53TG3, PIWIL1, KCNIP4, RP11-368M16.3, LHX4, PRADC1P1, RP1-130L23.1, PYGO1, MED20, MTMR2, ARHGEF10, RIC8B, CDRT4, GAPDHP31,
RP11-792A8.3, VSIG10L, RSPRY1, MTMR9, DTD2, ABHD17B, ASB4, DHX35, SYTL5, ZNF346, MTMR7, PTCD2, TRMT61B, ABRAXAS2, PUS3, TPBG, C4orf46, LYPLAL1, QPCT, KIAA1549, MTCP1, CPNE8, NXPE3, THAP12P7, RP11-129B9.2
